Organism: Homo sapiens
Source: DISEASES (Jensen lab), knowledge channel; confidence from 1 to 5

Genes annotated directly (1):
- TBXAS1 (thromboxane A synthase 1): confidence 5, MedlinePlus

Term: Ghosal hematodiaphyseal syndrome
A syndrome characterized by increased bone density with predominant diaphyseal involvement and aregenerative corticosteroid-sensitive anemia that has material basis in homozygous or compound heterozygous mutation in TBXAS1 on chromosome 7q34.
Identifier: DOID:0112251
Synonyms: diaphyseal dysplasia-anemia syndrome; GHDD; Ghosal Hematodiaphyseal Dysplasia; Ghosal Syndrome; TBXAS1-RELATED CONDITION
Parent terms: is a autosomal recessive disease; is a syndrome; is a osteochondrodysplasia; is a Refractory Anemia
